negative regulation of CD8-positive, alpha-beta T cell activation
Mus musculus, Gene Ontology annotations

Any process that stops, prevents or reduces the frequency, rate or extent of CD8-positive, alpha-beta T cell activation.

Identifier: GO:2001186
Parent terms: is a negative regulation of alpha-beta T cell activation; is a regulation of CD8-positive, alpha-beta T cell activation
Regulates: negatively regulates CD8-positive, alpha-beta T cell activation
Child terms with annotated genes: negative regulation of CD8-positive, alpha-beta T cell differentiation (3); negative regulation of CD8-positive, alpha-beta T cell proliferation (2)
Aspect: biological process
Evidence codes: IEA electronic annotation; IMP mutant phenotype; ISO sequence orthology; ISS sequence or structural similarity

Genes annotated directly (3):
- Dapl1 (death associated protein-like 1): involved in, IMP PMID:35773432
- Cd274 (CD274 antigen): involved in, ISS; IEA; ISO
- Hfe (homeostatic iron regulator): involved in, IEA; ISO

Further genes annotated to more specific terms (4):
Vsir, Socs1, Zbtb7b, Slc4a2
